Organism: Homo sapiens
Source: miEAA, miRWalk GO mature

microRNAs (23):
hsa-let-7b-5p, hsa-let-7d-5p, hsa-miR-1-3p, hsa-miR-107, hsa-miR-1301-3p, hsa-miR-16-5p, hsa-miR-192-5p, hsa-miR-20a-5p, hsa-miR-215-5p, hsa-miR-24-3p, hsa-miR-26a-5p, hsa-miR-26b-5p, hsa-miR-3200-3p, hsa-miR-33a-5p, hsa-miR-340-3p, hsa-miR-423-3p, hsa-miR-484, hsa-miR-503-5p, hsa-miR-615-3p, hsa-miR-652-3p, hsa-miR-7-5p, hsa-miR-92a-3p, hsa-miR-98-5p

microRNA set: GO0005762 mitochondrial large ribosomal subunit
